PMC4695334-mmc3.xls-HCC SMAD3 DNA Me-HCC-unique Genes SMAD3
Homo sapiens, Enrichr library Rummagene transcription factors

Study: PMC4695334
Set type: gene sets mined from supplementary tables of open-access papers
Resource: https://rummagene.com/

Genes (21):
MRE11 PALMD FOXA1 MMP13 URB1 CORO2A TRIP13 TRPV6 MTSS1 SLC5A1 RMI2 HES1 CDH3 PSIP1 MYH14 RIOX2 SPINT1 MUC16 GJB3 NEURL1B PRSS22
